zymogen granule
Mus musculus, Gene Ontology annotations

A membrane-bounded, cytoplasmic secretory granule found in enzyme-secreting cells and visible by light microscopy. Contain zymogen, an inactive enzyme precursor, often of a digestive enzyme.

Identifier: GO:0042588
Parent terms: is a secretory granule
Child terms with annotated genes: zymogen granule membrane (20)
Aspect: cellular component
Evidence codes: IDA direct assay; IEA electronic annotation; ISO sequence orthology; ISS sequence or structural similarity

Genes annotated directly (6):
- Reg1 (regenerating islet-derived 1): located in, ISO; IEA
- Hspd1 (heat shock protein 1 (chaperonin)): located in, ISO; IEA
- Rab3d (RAB3D, member RAS oncogene family): located in, IDA PMID:12192047
- Dnase1 (deoxyribonuclease I): located in, ISS; IEA
- Vamp8 (vesicle-associated membrane protein 8): located in, IDA (part of pancreatic acinar cell; part of pancreatic acinus; part of basal part of cell) PMID:18535671; IDA (part of pancreatic acinar cell; part of pancreatic acinus; part of basolateral part of cell) PMID:18535671
- Cuzd1 (CUB and zona pellucida-like domains 1): located in, IDA PMID:12401800

Genes annotated directly: located in, ISO (7):
- Reg3b (regenerating islet-derived 3 beta)
- Pla2g4a (phospholipase A2, group IVA (cytosolic, calcium-dependent))
- Gnai3 (G protein subunit alpha i3)
- Cel (carboxyl ester lipase)
- Srgn (serglycin)
- Mta1 (metastasis associated 1)
- Ogt (O-linked N-acetylglucosamine (GlcNAc) transferase (UDP-N-acetylglucosamine:polypeptide-N-acetylglucosaminyl transferase))

Further genes annotated to more specific terms (18):
Anxa4, Clca1, Dmbt1, Gp2, Kcnq1, Pnliprp2, Rab27b, Rab5a, Scamp1, Slc30a2, Slc9a4, Stx3, Stxbp2, Sycn, Tmed10, Tmed2, Vamp2, Zg16
